Organism: Homo sapiens
Source: Gene Ontology annotations
Aspect: molecular function
Evidence codes: IBA biological aspect of ancestor; IDA direct assay; IMP mutant phenotype

Genes annotated directly (4):
- GARRE1 (granule associated Rac and RHOG effector 1): enables, IDA PMID:29395067; IBA
- MARF1 (meiosis regulator and mRNA stability factor 1): enables, IBA
- HELZ (helicase with zinc finger): enables, IDA PMID:31570513
- RC3H1 (ring finger and CCCH-type domains 1): enables, IMP PMID:31636267

GO term: CCR4-NOT complex binding
Binding to a CCR4-NOT complex.
Identifier: GO:1905762
Parent terms: is a protein-containing complex binding
